Organism: Homo sapiens
Source: ChEA3 tissue library, brain
Content: genes co-expressed with the factor in samples of this tissue

Co-expressed genes (300):
SETX, SYNJ2BP, ZNF69, RCN1P1, RP5-961K14.1, GALNT1, ARSDP1, NDUFA8P1, RP11-692C23.1, CH17-262O2.2, SEC11A, CELF1, RP11-419M24.5, FAF2, RP1-28C20.1, CTD-2514C3.1, PCDHGB3, CDC7, TAS2R14, LCA5, PGGT1B, PADI1, ATR, ANKRD36BP2, PUS7L,
BIRC6, RP11-8L18.2, RP11-288G3.4, ALMS1, ATM, PIK3C2A, ARHGAP5, SPRED1, COG6, SIGLEC28P, DYNC2H1, RHOT1, SMLR1, AURKA, MTCYBP18, PTCD3, VPS13C, TJP1, TRPM7, BCLAF1, RAB11FIP1P1, ARAP2, SACS, CH507-42P11.8, SEC23IP,
MYOT, CSMD3, SUB1, DDAH1, BLOC1S6, PLA2G7, NEDD4, ZNF483, DST, SMG1, EIF2AK2, UHMK1, VPS13B, SLC4A1APP1, USP37, PCM1, SFT2D2, WDPCP, DDIT4L, TAOK1, PLAAT2, LARP4, SLC25A46, CDRT15, TNIK,
KPNA5, RPSAP52, ATP9B, HAT1, CT83, BTBD8, CEP350, VCPIP1, PRDX2P2, APLF, RAPGEF2, FABP5P7, SPCS3, PAICS, NRSN1, FSCB, SESN3, CFTR, SPECC1, RP11-512G4.1, TRIM64C, OR5M11, VPS13A, MYSM1, HBS1L,
TBC1D8B, TMEM45A, PM20D2, CCDC125, PRM3, LRP1B, PHYH, RIMBP3, PCDH15, MAN2A1, NEDD1, TTN, MPDZ, UPB1, SNRPCP19, HOOK3, EML2, MACF1, SMG1P5, DGKH, DNAH6, FRYL, MTCYBP13, POLR1A, NEMF,
CFAP54, FNDC3A, TRIP12, ZNF474, SNX14, AHCTF1, LRRC7, SPIN1, DRC2, FAT3, RANBP6, RGPD8, ZNF106, SMG1P2, STAG2, SNTG1, UROC1, STX6, AKAP5, ACTRT1, DPY19L3, CPD, DGKB, SNX18P3, ZNF736,
RPAP2, LDHAP3, MORC4, VPS26C, KL, SLC8A1, BIVM-ERCC5, FAM241A, KARS1P1, HELZ, PSG5, OSTCP2, SLC1A3, PCDH9, TMEM182, HEATR5A, FOXE1, ZBBX, ABCE1, CYSLTR1, HCFC2, MBOAT2, PMS2, KCNH7, UGGT2,
UTRN, P2RY4, ITPRID2, NRIP1, AP000769.1, RIF1, MFN1, DPY19L2P1, MIPOL1, PALS1, HECTD1, TAS2R13, SOX6, LPGAT1, MED12L, CHURC1, GXYLT1P3, XPO1, NEXMIF, ME2, HAUS6, RP11-89K11.1, KCNN2, CEP192, NBEAL1,
CHD9, ATP11B, CDC42EP3, FAS, ERBIN, TMEM212, JMJD1C, RP11-158O16.1, DNAJC10, STRADBP1, ZSCAN30, SOD2, PREX2, CRYBG3, KCNG3, ASTN2, INTS2, GABRA4, TSKU, DMD, RP11-58A17.3, RP11-104C4.6, MRPL50, UTP14C, RPL39P29,
UBR3, ZNF638, SMG1P1, RPL23AP53, CPLANE1, UBR5, NF1, SCART1, EYS, GPD2, DMXL2, SNX13, RP11-1070B7.3, UBE2Q2P12, SULT1B1, SMG9, COPS2, RYR3, ELF2, NUDT16L2P, DNAH7, CHM, B4GALT4, HIBCH, FOXN3P1,
TGFB2, RP11-556O9.4, AKAP11, RP11-667F9.1, HTN3, RAI14, QKI, SEPTIN7P4, ATP13A3, FAM135A, MYO6, GPR180, ALG1L1P, AC024560.3, NDUFS1, RALGAPA1, ADAM9, SOS2, BMP2K, USP9X, RP11-47I22.4, FABP5P5, CACYBPP1, CAPZA2, TBCK,
KCNA4, GCLC, FSIP2, SAR1B, RP11-56B16.1, BZW1, TMEM87A, CHD1, XRN1, ZFYVE16, HTR4, FTO, SEPTIN7, PLEKHS1, DNAJB14, APPL1, CAP2P1, ZNF460, SLC30A9, AK9, CCP110, AC090625.1, DARS2, TWF1, MFAP3L

Transcription factor: PRMT3 (protein arginine methyltransferase 3)
